increased pancreatic alpha cell number
Mus musculus, Mouse Genome Informatics, Mammalian Phenotype annotations of single-gene genotypes

increase in the number of the cells of the pancreas that secrete glucagon

Identifier: MP:0009176
Synonyms: increased glucagon-secreting cell number; increased pancreas alpha cell number; increased pancreatic A cell number
Parent terms: is a abnormal pancreatic alpha cell number

Genes whose perturbation gives this phenotype (19):
- Aldh1b1 (aldehyde dehydrogenase 1 family, member B1): Aldh1b1<tm1.1(KOMP)Vlcg>/Aldh1b1<tm1.1(KOMP)Vlcg> PMID:26518685
- Cacna1d (calcium channel, voltage-dependent, L type, alpha 1D subunit): Cacna1d<tm1Hssh>/Cacna1d<tm1Hssh> PMID:11581302
- Dnajb9 (DnaJ heat shock protein family (Hsp40) member B9): Dnajb9<Gt(KST256)Byg>/Dnajb9<Gt(KST256)Byg> PMID:24336520
- Eif2ak3 (eukaryotic translation initiation factor 2 alpha kinase 3): Eif2ak3<tm1Dron>/Eif2ak3<tm1Dron> PMID:11430819
- Fah (fumarylacetoacetate hydrolase): Fah<tm1Mgo>/Fah<tm1Mgo> PMID:7545495
- G6pc3 (glucose 6 phosphatase, catalytic, 3): G6pc3<tm1Rmob>/G6pc3<tm1Rmob> PMID:17023421
- Gcgr (glucagon receptor): Gcgr<tm1Mjch>/Gcgr<tm1Mjch> PMID:28591637; Gcgr<tm1Mjch>/Gcgr<tm1Mjch> PMID:23160527
- Gls2 (glutaminase 2 (liver, mitochondrial)): Gls2<em1Xen>/Gls2<em1Xen> PMID:29578539
- Ins2 (insulin II): Ins2<C95S>/Ins2<+> PMID:17303807
- Kcnh6 (potassium voltage-gated channel, subfamily H (eag-related), member 6): Kcnh6<em1Jkya>/Kcnh6<em1Jkya> PMID:30590050
- Lepr (leptin receptor): Lepr<db-3J>/Lepr<db-3J> PMID:6993269
- Mir375 (microRNA 375): Mir375<tm1Stf>/Mir375<tm1Stf> PMID:19289822
- Nkx2-2 (NK2 homeobox 2): Nkx2-2<tm2.1Suss>/Nkx2-2<tm2.1Suss> PMID:22056672
- Pcsk2 (proprotein convertase subtilisin/kexin type 2): Pcsk2<tm1Dfs>/Pcsk2<tm1Dfs> PMID:24456331
- Pdx1 (pancreatic and duodenal homeobox 1): Pdx1<tm3Cvw>/Pdx1<+> PMID:16418487
- Rapgef3 (Rap guanine nucleotide exchange factor (GEF) 3): Rapgef3<tm1Skc>/Rapgef3<tm1Skc> PMID:23825225
- Rims2 (regulating synaptic membrane exocytosis 2): Rims2<tm1Sse>/Rims2<tm1Sse> PMID:20674857
- Sec61a1 (SEC61 translocon subunit alpha 1): Sec61a1<m1Gek>/Sec61a1<m1Gek> PMID:19934005
- Tsc22d3 (TSC22 domain family, member 3): Tsc22d3<tm1.2Hum>/Y PMID:22556341
